microRNA set: RRM2
Species: Homo sapiens
Database: miEAA, NPInter precursor

microRNAs (4):
hsa-mir-148a, hsa-mir-148b, hsa-mir-26a-1, hsa-mir-30c-1
